regulation of peptide secretion
Homo sapiens, Harmonizome dataset GO Biological Process Annotations 2015

Any process that modulates the frequency, rate, or extent of peptide secretion. (Gene Ontology, GO_0002791)

Link: http://amigo.geneontology.org/amigo/term/GO:0002791
Set type: biological process

Genes (194):
AACS, ABCC8, ACVR1C, ADCYAP1, ADORA1, ADRA2A, ADRA2C, AKAP5, ARRB1, BAD, BLK, BMAL1, BMP8A, BRSK2, C1QTNF12, C2CD2L, CACNA1A, CACNA1C, CACNA1D, CACNA1E, CACNA2D2, CAPN10, CARTPT, CCL5, CD38,
CD74, CDK16, CHD7, CHRM3, CLOCK, CLTRN, CNR1, CPT1A, CRH, CRHBP, DOC2B, DRD2, EFNA5, ENSA, EPHA5, FAM3D, FFAR1, FFAR2, FFAR3, FGA, FGB, FGG, FKBP1B, FOXA2, G6PC2,
GCG, GCK, GHRH, GHRHR, GHRL, GHSR, GIP, GIPR, GJA1, GLP1R, GLUD1, GLUL, GPER1, GPLD1, GPR68, HADH, HIF1A, HMGCR, HNF4A, HTR2C, IFNG, IL1B, ILDR1, INHBB, INS,
IQGAP1, IRS1, IRS2, ISL1, ITPR1, ITPR2, ITPR3, JAK2, KCNA5, KCNB1, KCNC2, KCNG2, KCNJ11, KCNS3, LEP, LRP5, MARCKS, MCU, MIDN, MTNR1B, MYRIP, NDUFAF2, NEUROD1, NKX6-1, NLGN2,
NOS2, NPFF, NPY2R, NR0B2, NR1D1, NRXN1, OGA, OXCT1, PASK, PAX6, PAX8, PCK2, PCSK1, PDE3B, PDE8B, PDX1, PER2, PFKFB2, PFKL, PFKM, PHPT1, PIM3, PLA2G6, PPARD, PPP3CA,
PPP3CB, PRKACA, PRKACB, PRKACG, PRKAR1A, PRKAR1B, PRKAR2A, PRKAR2B, PRKCA, PRKCE, PRKN, PSMD9, PTPN11, RAB8B, RAP1A, RAPGEF3, RAPGEF4, RASL10B, RBP4, REST, RFX3, RFX6, S100A8, S100A9, SEC11A,
SEC11C, SERP1, SFRP1, SIDT2, SIRT4, SLC16A1, SLC25A4, SLC25A5, SLC25A6, SLC2A1, SLC2A2, SLC30A8, SLC8B1, SNAP25, SOX4, SPCS1, SPCS2, SPCS3, SREBF1, SRI, SSTR3, SSTR5, STX1A, STX4, STXBP1,
STXBP4, STXBP5L, SYBU, SYT5, SYT7, SYT9, SYTL4, TARDBP, TCF7L2, TFAP2B, TNF, TNFSF11, TRH, UCN, UCN3, UCP2, UQCC2, UTS2, VAMP2
